Transcription factor: CREBZF (CREB/ATF bZIP transcription factor)
Species: Homo sapiens
Database: ChEA3, Enrichr query co-occurrence library
Content: the 300 genes that most often appear with the factor in gene lists submitted for enrichment analysis

Co-occurring genes (299):
NCOA3 HNRNPU LUC7L3 PNISR COLEC11 MCM2 WSB1 BHLHE40 EGR1 OGT SRSF11 PXDN HOOK2 CTDSP2 DMTF1 RBM39 PDPK1 TTC14 DDX17 PRP4K NKTR TIA1 LRIG1 CLK4 SLC38A2
PNN ARGLU1 GNPDA1 SRSF1 FNBP4 FUBP1 JUN HOOK1 IVNS1ABP CHD6 HNRNPA2B1 MBNL1 NUFIP2 HNRNPH1 MALAT1 GLS2 RBM25 MDM4 PTEN RSRP1 SFPQ PRPF38B TXNIP TRAF3 MYC
BRWD1 BCLAF1 HNRNPDL PHIP MCL1 DDIT4 SRSF7 CHD9 NFAT5 FOS HNRNPD SREK1 CREB1 HHAT CCNT2 PKN1 ATRX MAT2A CHD2 LCOR PAXBP1 JMJD1C SOX4 ZFC3H1 EIF4A2
KMT2A CDKN1B ARID1A CCNL2 PCF11 ZFP36L2 KLF6 SRSF5 SRSF10 VEGFA TCF7L2 TARDBP IRF2BP2 NR3C1 ZFP36L1 TMPO SRCAP MED13 AHSA2P HMGB1 ARID5B KLF10 POLR1G MATR3 FEM1C
ZNF292 DDR2 ARID4B DUSP6 NIPBL SRRM2 SP3 WNK1 PRNP MTF2 DDX5 PIK3R1 NAP1L1 TSC22D2 NFIB TFRC ZRANB2 BAZ2B CISD2 SRSF3 RBM26 DDX3X PIGU NLRP6 LENG8
CIRBP AURKB BTG1 DIDO1 CDK6 IGF1R ATM ETNK1 TAF1D PHF20L1 KLHL24 SRSF2 ETS1 HECA STAG2 DST SRSF6 SMC4 PTBP2 CPSF6 FANCA SERBP1 ANKRD10 JUNB N4BP2L2
TPM1 SLC38A1 SYNCRIP RBM5 NEAT1 RORA DPYSL2 BPTF SLC25A36 CITED2 ARRDC3 ZNF148 CDKN1A TSC22D3 HNRNPA1 ZMYND8 RNPC3 HSPA8 PCMTD1 HNRNPA3 CCND1 LDLR NABP1 WEE1 EIF5
SP1 NFIA PPP1CB CHEK2 PRPF39 DUSP12 DNPEP SON CCNG2 LBR RICTOR RSBN1 FOXO3 KMT5B BTAF1 DHX15 SF3B1 INSL6 RBBP6 MARCKS OGA AFF4 EIF1 AHNAK ZMYM2
ID3 TNRC6A LUC7L THBS1 SMG1 FAM76B TNRC6B CREBBP CAND1 ERBIN CELSR1 IFRD1 ANKRD12 EPRS1 ATP2A2 INSIG1 KRAS GATD3 TCF12 AZIN1 SLC7A11 MACF1 FOXP1 JUND TRIM33
CHD7 PITRM1 SPAG9 TOB1 CHD1 CEBPB TBL1XR1 ATP1B1 POGZ FUS RBPJ BTG2 LRRFIP1 PKN2 ACTB MEF2C UBN2 NASP PPP1R12A SMAD4 SMIM29 LONP1 RTN4 MYCBP2 MTDH
ZBTB20 HMGB2 RANBP2 CHD3 ID2 DICER1 RPS24 UBR5 ADD3 HOOK3 CDK13 POU2F1 MGAM FOXN3 TRA2B JARID2 EIF4G2 ROCK2 BBX MYSM1 CTNNB1 LPP SMARCA2 STAT1 QSER1
POLR1B PSIP1 CALD1 CCND2 PHLDA1 BMPR2 KMT2C FOSL2 IRS2 PURB SPTBN1 PRRC2C PRKCSH MRPS7 KLF9 CREBRF DYRK1A BCL2L11 ZFP36 TIAL1 MBTD1 ACTN1 MYH9 EP300
